Posterior pretectal nucleus
Mus musculus, Enrichr library Allen Brain Atlas

Set type: genes expressed above or below the brain average in a brain structure
Resource: http://www.brain-map.org/

Up-regulated or higher (301):
Abcc4, Acmsd, Adcy10, Add3, Adgrv1, Agxt2, Aldh5a1, Anxa10, Apold1, Arid1b, Armc3, Arsj, Atxn7l2, Axin2, Bbs10, Bcl10, Bcl11b, Btn2a2, C11ORF95, C15ORF27, C19ORF18, C1ORF198, C1ql2, C2ORF43, C2ORF44,
C4ORF46, C4ORF47, Cabyr, Cachd1, Carmil1, Cbfa2t3, Cbr4, Ccar1, Ccdc47, Ccdc51, Ccnyl1, Cdc23, Cdh24, Ceacam20, Chordc1, Clcf1, CMTM2, Cnot8, Col16a1, Crlf1, Cry1, Cryba1, Crygd, Csf2ra, Ctns,
Cuedc1, Cxcl5, Cxxc1, Cygb, Cyp7b1, Cys1, D5Ertd579e, Dcaf13, Dcps, Dctn2, Ddx41, Dgka, Dhx32, Dip2c, Dnaaf19, Dnajc9, Dot1l, Dpp4, Dsg3, Dsg4, Dsp, Dtl, Dusp4, Dynlt4, Elmo2,
Elp1, Epha7, Esrrb, F2rl2, Fbxo25, Fcrl5, Fcrl1, Ffar3, Fxyd3, Gabra5, Glis3, Glp1r, Gnat2, Got1l1, Gpbp1, Gpc4, Gpd2, Gpn1, Gpr55, Grem1, Gstcd, Gtsf1, Hey1, Hgd, Hrh4,
Htatsf1, Htr4, Icam1, Il2rg, Insl6, Itga4, Kcnh8, Kcnj11, Kdm4c, Kif13a, Klf13, Klhl8, Klrb1, Krt5, Krt81, Krtdap, Ksr1, Lingo2, Lrp6, Lrrc1, Lrrtm4, Lsg1, Lyg2, Lyst, Map7d3,
Marchf11, Mas1, Mau2, Mbd3, Mdh1b, Med13, Med16, Mfsd1, Mib2, Mmd2, Mpzl3, Mtus2, Musk, Mycbp, Mynn, Myo1h, Naglu, Ndufs4, Nfkb2, Nlrc5, Nod2, Npr2, Nprl3, Nr2c2ap, Nrip2,
Nsun7, Nt5e, Ntng1, Nup98, Nxt2, Odad4, Or10a2, Or10p1, Id3, OR3A3, Or51e1, Or51f2, Or6n1, Or9a2, Osr2, Otx2, Pax3, Pbx2, Pcgf5, Pcgf6, Pdcd1lg2, Pde6c, Pef1, Pelp1, Phip,
Pigh, Pigl, Pkib, Pla2g1b, Pla2g4f, Plcb2, Plcg1, Plcl1, Plekhb1, Plin1, Popdc2, Ppie, Ppm1n, Ppp1r11, Ppp1r3b, Prdm5, Prdx5, Prox1, Prrc2a, Prss45, Psmb2, Pygl, Ralgapa2, Ranbp6, Rap2b,
Rasl10a, REG1B, Rere, Rfwd3, Rfx6, Ring1, Ripk4, Rln1, Rpl27, Rrp15, Rsl1d1, Serinc4, Serpini2, Sestd1, Sgsm2, She, Shkbp1, Sipa1l2, Slc10a7, Slc20a2, Slc24a1, Slc25a15, Slc25a34, Slc25a41, Slc25a42,
Slc39a11, Slc4a7, Slc5a8, Slc7a11, Slc7a13, Slitrk3, Smarca5, Smarcd1, Smoc2, Snapin, Sncaip, Spaca7, Spink8, Spo11, Spock3, Spry4, Spsb2, Srek1, Srrt, Ssbp1, St18, St3gal6, Stk11, Stk32b, Stxbp4,
Tanc1, Tcf7l2, Tdo2, Tex13b, Thap11, Tlcd2, Tlr9, Tmprss15, Tmtc4, Tnc, Tnf, Tnfaip6, Tollip, Trim11, Trit1, Trpc6, Tsnax, Tst, Ttc16, Ttc4, Ttll10, Tulp1, Tymp, Ubn2, Ubqln2,
Ubqlnl, Ugdh, Unc5a, Upk3b, Ush2a, Vgll2, Vipr2, Vps13c, Vps45, Vwf, Wdr26, Wipf2, Wipi1, Zbtb10, Zbtb17, Zbtb20, Zcchc7, Zfp280d, Zfp512b, Zfpm2, Zkscan17, ZNF205, ZNF226, ZNF566, ZNF726,
ZNF799

Down-regulated or lower (300):
Crp Mrps18b Rab2b Eif4a3 Ccdc54 Foxp3 Tut1 Gab2 Dhrs11 Wee2 Cldn16 Yap1 Dhx34 C1ORF35 C2ORF72 Cntd1 C12ORF42 Ap4b1 Bag2 Fgl2 Dhcr7 Cd226 Rundc1 Slc26a8 Dcaf10
F2 Sirt5 Lck Dcdc2a Tas2r146-ps1 Cdyl2 Mtmr9 Timm50 Inhbc Slc16a14 Rab7b Pipox Etnk2 Med23 Nxph4 Alpk2 Tmem140 Ppl C3ORF38 Slamf7 Snrnp27 Cckar Tap2 Gabra6 Tbxas1
S100a10 Dnajb4 Kcnk13 Hyal3 Gsdma Fgd2 Bnip1 Nucb2 Topors Emd Ccnb1 Vta1 Slc17a5 Pag1 Cd274 Fgf15 Tex261 Ap3s2 Rabl2 Coq10b Spon2 Dpf2 Tcta Cdx2 Krt7
Vars1 Tmem82 Adamts2 Apoc2 Lrwd1 Niban1 Arfip1 Bfar Usp16 CALML5 Ldoc1 UGT2B10 Ccn4 Pcdha6 Otol1 Crh Tasp1 Lig1 Lgals2 Ipo13 Map3k11 Shh Slc35a4 Tmcc2 Tmem147
Cdo1 Bid Amz1 Ube2f Agbl2 Osgin1 Cnr2 Rusc2 Asb2 Tnn Mylpf C10ORF10 Hmox1 Ar Iapp Map3k13 Myh4 Tmem143 Kcne2 Il17f Bcat2 Naa10 L2hgdh Vill Cd8b1
Cant1 Brpf3 Ropn1l Nipbl F9 Acads Dnd1 Os9 Or13a1 Tkfc Zmat5 Zranb3 Eral1 Rnpepl1 Fdft1 Nuak1 Muc13 C1ORF85 Zg16 Rcsd1 L3mbtl3 Pglyrp2 Rgs11 Txn1 Il18bp
Trappc5 Tm6sf1 Kifc1 Guca1b Saa1 Tmprss5 Ankrd49 Art3 Fbln5 Nlrp10 Cdcp2 Crybb1 Htr3b Mpz Jaml Txk Eif2b4 AW554918 Fbn2 Tssc4 Dtymk Ccdc70 Btk Lrriq1 Lactb
Pax8 Procr Sh3bp5l Mcrs1 Furin Tmem240 Aplf Zfp691 Rbm19 Ston2 Abcd4 Cfap68 Angpt1 Fuca2 Zfp202 S100a5 Odf2l Rassf7 TAS2R7 Osbpl1a Sstr3 Creb3l3 Med31 Fkbp10 Lmbrd1
Cfap263 Csnk2b Gtf2h4 Scn4a Vps72 Rab19 Tipin Tnfrsf12a Rfc3 C1ORF68 Txlna Bcr Stn1 Leo1 Fbrsl1 Atg12 Rnf139 Vil1 Ctla4 Alkbh1 Paics Cdc34 Arx Zfp346 Zic4
C19ORF10 Eloc Mos Cd320 Ankrd16 Ino80d Tle6 C3ORF52 Dhrs1 Emilin2 Hao1 Slc16a4 Lgals3 Lcp1 Pafah2 Il7 Nsun5 Agrp Mpeg1 ZNF454 Entpd6 Pigx Birc2 Faim Btn1a1
Tc2n Tas2r131 Msgn1 Zfp750 Igf2bp3 Fscn2 Parp3 Negr1 Dcbld1 Gnpda2 Gle1 Igf1 Cenph Upp2 Mrgpre Epo Epx Parp14 Cxcl16 Gnmt Bckdk Fgd3 Rbm14 Yeats2 Slc45a2 Vcl
Gpt Clic5 Sass6 Fhit Mei1 Pex5 Galnt11 MS4A6A Isx Rnf115 Myo1c OR11L1 Nipsnap3a Gpam Adamdec1 Col24a1 Mrps12 Mdc1 Kash5 Stk11ip Ldb2 Prkci Coq5 Vps4a
